Organism: Candida albicans SC5314
Source: Gene Ontology annotations
Aspect: cellular component
Evidence codes: IBA biological aspect of ancestor

Genes annotated directly: part of, IBA (6):
CAALFM_C110880WA, DIP2, DSE1, PWP2, UTP18, UTP21

GO term: Pwp2p-containing subcomplex of 90S preribosome
A protein complex that forms a subcomplex of the 90S preribosome and can interact directly with the 5' External Transcribed Spacer (ETS) of the full length pre-rRNA transcript. In S. cerevisiae, it sediments at 25-30 S and is composed of Pwp2p, Dip2p, Utp21p, Utp13p, Utp18p, and Utp6p.
Identifier: GO:0034388
Synonyms: 25-30 S subcomplex of 90S preribosome; UTP-B complex
Parent terms: is a nuclear protein-containing complex; part of nucleolus; part of 90S preribosome
